GCN2-mediated signaling
Rattus norvegicus, Gene Ontology annotations

A series of reactions in which a signal is passed on to downstream proteins within the cell via GCN2 (also known as EIF2AK4), an intracellular protein kinase that is activated by stress signals, such as amino acid starvation.

Identifier: GO:0140469
Synonyms: EIF2AK4-mediated signaling
Parent terms: is a integrated stress response signaling
Aspect: biological process
Evidence codes: IBA biological aspect of ancestor; IEA electronic annotation; ISO sequence orthology; ISS sequence or structural similarity

Genes annotated directly (4):
- Eif2ak4 (eukaryotic translation initiation factor 2 alpha kinase 4): involved in, ISS; ISO
- Gcn1 (GCN1 activator of EIF2AK4): involved in, IEA; ISO
- Impact (impact RWD domain protein): involved in, ISS; IBA; ISO
- Map3k20 (mitogen-activated protein kinase kinase kinase 20): acts upstream of, ISS; ISO
